Organism: Caenorhabditis elegans
Source: WormEnrichr library GO Biological Process AutoRIF
Set type: genes linked to the term through PubMed papers that mention both

Genes (49):
apr-1, arf-6, blmp-1, C54G4.4, ced-3, ced-4, ced-9, clec-151, clec-29, clec-34, daf-12, daf-15, daf-16, daf-4, daf-9, dbl-1, dre-1, dsh-2, egl-1, elt-2, fbf-2, fpn-1.1, hsp-4, hsp-6, let-23,
lin-3, mig-5, mlt-10, mrp-1, nrde-1, nrde-2, nrde-3, nrde-4, pmk-1, sek-1, skn-1, sma-6, swsn-4, sys-1, tax-6, unc-2, unc-29, unc-38, unc-55, unc-63, unc-8, wee-1.3, wrm-1, zyg-1

Gene list: positive regulation of protein secretion (GO:0050714)
